Organism: Rattus norvegicus
Source: miEAA, GO Annotations indirect mature

microRNAs (19):
- rno-let-7d-5p
- rno-miR-1-3p
- rno-miR-10b-5p
- rno-miR-124-3p
- rno-miR-133a-3p
- rno-miR-133a-5p
- rno-miR-134-5p
- rno-miR-181a-5p
- rno-miR-200a-3p
- rno-miR-206-3p
- rno-miR-21-5p
- rno-miR-222-3p
- rno-miR-30c-1-3p
- rno-miR-320-3p
- rno-miR-34a-3p
- rno-miR-376b-5p
- rno-miR-378a-3p
- rno-miR-499-5p
- rno-miR-7a-5p

microRNA set: response to hormone (GO:0009725)
